Organism: Homo sapiens
Source: DGIdb

Targets (12):
- HDAC11 (histone deacetylase 11): TdgClinicalTrial
- HDAC7 (histone deacetylase 7): TdgClinicalTrial
- HDAC3 (histone deacetylase 3): TdgClinicalTrial
- HDAC4 (histone deacetylase 4): TdgClinicalTrial
- NF2 (NF2, moesin-ezrin-radixin like (MERLIN) tumor suppressor): CGI
- HDAC1 (histone deacetylase 1): TdgClinicalTrial
- HDAC9 (histone deacetylase 9): TdgClinicalTrial
- HDAC2 (histone deacetylase 2): TdgClinicalTrial
- HDAC10 (histone deacetylase 10): TdgClinicalTrial
- HDAC8 (histone deacetylase 8): TdgClinicalTrial
- HDAC6 (histone deacetylase 6): TdgClinicalTrial
- HDAC5 (histone deacetylase 5): TdgClinicalTrial

Compound: AR-42
